ZBTB16 (zinc finger and BTB domain containing 16)
Homo sapiens, ChEA3 tissue library, heart

Content: genes co-expressed with the factor in samples of this tissue

Co-expressed genes (300):
HDAC4 SPATA31G1 SIDT1 FEM1A RALGAPA2 ZBTB20 TMEM14EP USF3 ATP1A4 CPM RBM22P2 PCNT AC016712.1 TSPYL6 RPS6P20 RP11-346I3.2 CXCR6 IZUMO2 AC073072.1 CA5A AL049794.1 ELOCP33 CTD-2540L5.9 RLIMP1 FCRL2
AL354828.2 TRIM72 AFF1 ACACB GTF2IP11 IL12RB1 GFOD1 INSR AL365202.1 SYCP1 CH17-472G23.4 FCAR TMEM105 KIAA1217 ZZEF1 HIVEP2 MFSD1P1 TCP11L2 AC111200.2 SLC52A1 RORA AC069542.1 AL645728.1 MEFV SMARCA2
MRPS17P1 GPR82 AC074019.2 TERB1 RP3-340B19.5 AL353898.1 RPL18AP3 CCL22 IGHVII-23-1 GLIPR1L2 OR7D2 AC107081.1 AL132640.1 SNRPGP4 AC007347.1 SLC2A3P2 CLMN RP11-58E21.1 NECTIN4-AS1 CH17-60O17.11 IGHVII-44-2D SAR1B DDX3P1 CDHR4 AC073065.3
CDH18 AC090154.1 HERC1 TYRO3P AC008759.1 AL691477.1 ABCA5 IGHVII-20-3 IGHVII-28-2 RP11-44D5.1 GHR RP11-648O15.1 ZBTB25 CTB-159G17.3 HYAL4 AC004824.1 AC004824.2 ALDH1L1 RP11-730A19.5 KRTAP9-6 RP5-1198O20.5 KIF1B PBOV1 RP4-701O16.5 AC004953.1
PNLIPP1 YWHAQP5 PSMD10P2 LMTK2 AC008914.1 VPS13D TMEM212 FAM221A RP13-198D9.4 NPFFR1 PDZD2 BRDT ATP8A2P2 MPV17L CASTOR2 CTB-134H23.3 TMEM145 BCL2 OLA1P2 AL136097.1 RP11-809N15.3 AC073657.1 AC009060.1 AC005086.2 AC018463.4
SAG LONRF3 NXPE3 IDO2 CFAP107 AL354822.1 NT5C1A ANO2 PCDHGB8P RP11-2I17.1 STAG3L5P SFI1 FBXL18 ITGAD ARL17B AC131263.1 ABCA6 ASH1L RGS9BP MOGAT3 ADGRD2 TMEM213 SERBP1P6 AC017081.1 AC017081.3
GPR157 FLJ42102 CFAP54 FOXO3 AC012454.4 HERC2P5 AC013474.4 SVIL FGD4 PGPEP1 HERC2P8 UBAP1L SDAD1P4 LRRC57 RP11-8L18.3 SFMBT2 ZNF774 PHKA1 NFIA AC010287.1 SNX18P25 DNHD1 AC002366.3 PLEKHM1P1 CCNL2P1
EGF RP11-333E13.4 PCDHGA8 BNIP3P37 MSANTD1 RP11-624J6.2 C15orf40 ATP1A2 CCL5 ZNF750 RP3-509L4.3 GS1-115G20.2 SATB1 PPP1R26P1 CTRC CTD-2651B20.5 ESR1 MAP4K1 PPARA MYPN USP13 KIAA0408 HMGB1P39 FTLP6 AC005086.1
PCDHGA9 RPL12P20 ADGRF5 RPL21P122 PCDHGA6 CD22 INGX ZNF546 CSF2RA SPIB C10orf71 GPHN TACC1 ATP5PDP4 RP11-339B9.1 PARVB DOCK9 KCNA7 TMEM154 SLC37A2 KLRD1 DDX10P1 TACC2 ZNF208 UNGP1
SSH2 BNIP3P28 KCNJ11 AP006285.1 AP006285.2 AC093826.1 CPED1 KIR3DX1 IGHVII-44-3 C1orf167 PCDHGB9P BMP2KL CIPC SAMD4A IL23R GUSBP3 MKRN5P RP11-531F16.3 MAPT SIK2 OBSCN ZNF716 F8 SLC36A2 CLNK
USP31 LONRF2 RP5-1087E8.2 PPARGC1B TPO AP005901.1 PCDHGA5 NCMAP PCBD2 SAMD8 FUT2 RP11-169L17.3 MTO1 RP11-1110J8.1 ASB18 IGHVII-30-43 GINS3 RP11-124D2.7 ANKRD62 PDE12 RBMS1P1 IBA57 AC136289.1 NR3C2 SNX18P12
CTD-2265D6.2 CIBAR1P2 TBC1D8B TMCO2 ZNF26 XKR9 RP11-77H9.1 KBTBD12 ST18 N4BP2L2 RNF125 SLC19A4P KCNT1 NOS1 GK5 IZUMO1 VWA5B1 ABLIM2 TMEM192 PLA2G4C RP11-709A23.2 NEDD9 ZNF674 INO80D RP11-47I22.4
